# mhc class ii protein complex binding

Organism: Homo sapiens
Source: Harmonizome dataset GO Molecular Function Annotations
Set type: molecular function
Association: gene-molecular function associations from curated gene annotations
Measurement: association by literature curation

Interacting selectively and non-covalently with the class II major histocompatibility complex. (Gene Ontology, GO_0023026)

Genes (15):
ANXA11, ATP1B1, CD74, CD81, HLA-DMB, HLA-DOA, HLA-DOB, HLA-DRA, HLA-DRB1, HSP90AA1, HSP90AB1, HSPA8, MS4A1, PKM, YWHAE

Link: http://amigo.geneontology.org/amigo/term/GO:0023026
